# SK-CO-1

Organism: Homo sapiens
Source: Harmonizome dataset GDSC Cell Line Gene Expression Profiles
Set type: cell line
Association: gene-cell line associations by differential expression of gene across cell lines
Measurement: gene expression by microarray

disease: colorectal adenocarcinoma (colon primary) (Cell Line Ontology, CLO_0009035)

High expression (172):
PMCH, ACAA2, NBEAL2, SLC12A2, BMP4, OTUB2, DCTN6, SMAD7, LEPROTL1, JPT1, CST1, GTF2E2, CABIN1, ROR1, HMGCS2, CLOCK, SMAD2, SNRPD3, CST2, PF4, MAP4K5, VTI1B, SYNJ2BP, PTGER2, ZNF3,
STK38L, PSTPIP2, KRT20, FKBP3, PSMA3, SPINK4, CEP76, PRORP, TBXAS1, BCR, UGT1A10, TNFRSF11B, CTSE, CAPN9, MRPS7, GMFB, WNT11, MLH3, FASLG, MORC4, SARAF, CST4, SIPA1L1, IPO4, CLDN18,
ANXA2P3, SPATA7, EDAR, NOX1, HEPH, MED6, CXCL3, NIPSNAP1, LANCL2, MRPS35, COLGALT2, GCC1, ALDH2, MYO15B, COMMD3, SYTL2, PPP2R5E, KLHL3, POP1, TBX4, ZDHHC3, NUP85, PSMC6, ZBTB1, ELAC1,
SGPL1, CEMIP, H3-3B, GPX2, TOM1L2, PLEKHG3, RFK, LCN1, DNAJC1, ITPR2, AMACR, ZNF212, SMCHD1, SULT1B1, HSD3B1, CILK1, RAB30, ZKSCAN1, ATP5MF, TMX1, NUP205, TMPRSS2, EIF2S1, NT5C, CNIH1,
KLK7, RPL36AL, SMURF1, ZBTB7C, CMTM6, FBXO34, LGR5, LGMN, FOXA1, SLC6A5, IL23A, SSBP1, RHCG, DNAJC15, SPTLC2, PCSK5, SERPIND1, MED21, NDUFC2, DLD, GGH, SLC27A2, PRMT5, TMEM176B, ODAM,
ARMC7, NDP, TOGARAM1, GALNT10, ORC2, IL20RA, KLK10, TWF1, MRPL58, TMEM176A, TMPRSS5, BTBD1, ERN2, TSPAN6, WIF1, MYH7B, RANBP2, AREL1, PLA2G2A, ACAA1, SRI, POF1B, EXD2, NMU, RHEB,
VRK2, EFNB2, PCCA, ACOX1, KRT12, CNOT4, PLA2G10, TM9SF2, EWSR1, CXCL6, SLC44A4, TM7SF3, PRPF39, OR2F2, PDIA4, EFNA4, CDX2, MLLT3, SMARCB1, FOCAD, TRIP6, CNGA3

Low expression (194):
CIAO3, NSD3, DDI2, TRNAU1AP, ELL, TERF2IP, CSGALNACT2, GABARAPL2, ZNF337, SIL1, CYLD, USP20, SSBP2, SLC25A36, KARS1, KCTD12, IL7, TBCA, GPM6A, WIPI2, GLG1, ZBTB43, ISYNA1, CERK, FOXJ2,
PTPRCAP, HTRA2, SERTAD2, PJA2, HMGN5, ZNF442, MRPS18B, MEGF8, GAPVD1, ANKRD6, MARCHF8, CPNE7, SLC25A37, ING4, CHST2, C5, MPI, TMUB2, ACO2, ACAP2, HOXC8, VEGFA, LONRF1, NEDD4, FCER1G,
RNF130, DENND1A, PIM2, MAP3K6, TBL1X, KIFC3, HERC5, PHF1, KLK13, TBC1D15, GOLGA2, CADPS2, GADD45G, CLPP, MUM1, FKTN, KBTBD2, HLA-DMA, DDIT3, ZNF549, TMSB15A, MSN, SGSM3, SNX19, LY9,
SIRT2, RAPSN, PANK4, DPM2, IGSF6, PLSCR4, PIP4K2A, KDSR, NEUROD4, AP2M1, TRPC1, HELZ, CDK20, FOXN3, TBC1D9, TUBA3C, VPS13A, SLC66A2, AASS, FXR1, HERC1, HOXD9, TNFRSF9, CTNNA1, GALNS,
UBL4A, SMARCA2, LRP12, PLEKHM2, DIRAS3, SMPD1, PTX3, PURA, SPSB3, FLT4, WSB1, AAK1, SOCS7, MPZ, POU2F3, CSNK1E, MN1, TIPRL, QKI, VIM, DNAJB4, RIMS1, TXNL4A, DHDDS, PGRMC2,
MED8, EPS15L1, MAK, LIN37, PPP6C, EXOC6B, ADORA1, MPV17, STARD5, GARS1, PDGFC, PIGN, LCP1, IL3RA, ACOX3, SENP5, KLF13, BRSK2, ASB6, TNXB, CGA, WDR59, SYF2, GABBR1, VPS16,
PNMA3, RAB14, ZNF175, IGFBP5, VLDLR, IFT27, QTRT1, TXNRD3, NT5M, CFAP45, TTLL1, STX12, SRSF4, FKBPL, HTR3A, RPL39L, RPS6KA6, ZNF593, CACNA2D2, GCNT2, COL5A1, PHF21A, HERC4, BCL2L11, ADIPOR2,
SUN1, HHAT, UST, HS1BP3, AGPAT4, VPS4B, SLC25A30, TOR1B, HSD17B1, PDLIM3, TTTY2, PRKAA2, ZFTRAF1, GOLGA1, CDKN2D, KYAT1, EXOSC10, DEAF1, CEND1
